Fibroblast, Pulmonary arteriy
Homo sapiens, CellMarker 2.0

Cell Ontology: CL:0000057
Papers: Disconnect between Fibrotic Response and Right Ventricular Dysfunction. American journal of respiratory and critical care medicine 2019 (PMID 30557518)
Tissue: Pulmonary arteriy
Condition: normal

Marker genes (1):
- PDGFRα: experiment (PMID 30557518)
